Organism: Rattus norvegicus
Source: Rat Genome Database disease ontology annotations
Evidence codes: ISO sequence orthology

Genes annotated directly (4):
- Aptx (aprataxin): ISO PMID:21465257
- Kmt2d (lysine methyltransferase 2D): ISO from ClinVar PMID:28492532
- Pomt2 (protein-O-mannosyltransferase 2): ISO from ClinVar PMID:17576681
- Tsen54 (tRNA splicing endonuclease subunit 54): ISO from ClinVar PMID:18414213

Further genes annotated to more specific terms (16):
Rtl9, Tbp, Phka1, P4hb, Atxn2, Hspa5, Pdia3, Hmox1, Nhsl2, Atxn7, Atp2b3, Amer1, Atp5f1b, Hyou1, Nqo1, Hspa8

Disease: olivopontocerebellar atrophy
A neurodegenerative disease that is characterized by progressive cerebellar ataxia, leading to clumsiness in body movements, veering from midline when walking, wide-based stance, and falls without signs of paralysis or weakness and has material basis in expansion of CAG triplet repeats (glutamine) resulting in degeneration of neuron in the cerebellum, pons and inferior olives.
Identifier: DOID:14784
Synonyms: Dejerine Thomas syndrome; familial olivopontocerebellar atrophies; Familial Olivopontocerebellar Atrophy; Idiopathic Olivopontocerebellar Atrophies; Idiopathic Olivopontocerebellar Atrophy; Inherited Olivopontocerebellar Atrophies
Parent terms: is a neurodegenerative disease; is a multiple system atrophy; is a primary cerebellar degeneration
Child terms with annotated genes: spinocerebellar ataxia 2 (1); spinocerebellar ataxia 7 (1); spinocerebellar ataxia 17 (9); X-linked spinocerebellar ataxia 1 (5)
